Organism: Danio rerio
Source: FishEnrichr library GO Biological Process GeneRIF Predicted zscore
Set type: genes predicted for the term from their co-expression with genes already linked to it

Genes (100):
ajuba, akap12b, akt2, alcamb, apela, arf1, bmp2b, cad, cdx4, cemip2, cers2b, chrd, crabp2b, csad, ctnna1, cyp26a1, cyp2aa9, dhfr, dld, dlx3b, dpy30, efnb2b, ephb4b, fbl, fgf3,
fgf8a, fgfr1a, foxa2, foxa3, foxi1, fzd7a, gar1, gata6, gpc4, greb1, grhl1, grhl3, gsc, gspt1l, hdac1, heatr1, hells, her1, hes3, hoxb1a, hspb1, irx7, ism1, krt8, lama1,
lamb1a, lft1, lft2, lig3, meox1, mespba, metap2b, msgn1, mttp, myf5, ncaph, nkx2.7, nog1, nolc1, nom1, nucleolin, olig4, otx2a, panx1a, pard6gb, pcna, pes1, prickle1a, prpf8, ptbp1a,
racgap1, rarab, ripply1, ror2, sae1, sec31a, selenoh, selenon, sfrp1a, slc16a1b, smarca4a, smo, snai1a, snu13b, sox32, sp5l, ssrp1a, tbxta, utp25, vangl2, wee1, wls, wnt3a, yap1, ybx1

Set: GDP catabolic process (GO:0046712)
